# regulation of mitochondrial membrane permeability involved in apoptotic process

Organism: Homo sapiens
Source: Gene Ontology annotations
Aspect: biological process
Evidence codes: IBA biological aspect of ancestor; IDA direct assay; IEA electronic annotation; IMP mutant phenotype; ISS sequence or structural similarity

Any regulation of mitochondrial membrane permeability that is involved in apoptotic process.

Genes annotated directly (4):
- NAIF1 (nuclear apoptosis inducing factor 1): involved in, IDA PMID:16378748
- THEM4 (thioesterase superfamily member 4): involved in, IMP PMID:19168129; IBA
- PPM1K (protein phosphatase, Mg2+/Mn2+ dependent 1K): involved in, IEA
- CAMK2A (calcium/calmodulin dependent protein kinase II alpha): involved in, ISS

Further genes annotated to more specific terms (15):
MIR29C, RHOT1, MIR29A, RTL10, STPG1, NOL3, MTRNR2L5, ACAA2, RHOT2, BNIP3, ATF2, MIR17, VDAC2, MIR29B1, BLOC1S2

Identifier: GO:1902108
Synonyms: regulation of mitochondrial membrane permeability involved in apoptotic cell death; regulation of mitochondrial membrane permeability involved in apoptotic programmed cell death; regulation of mitochondrial membrane permeability involved in programmed cell death by apoptosis; regulation of transport across mitochondrial membrane involved in apoptotic cell death; regulation of transport across mitochondrial membrane involved in apoptotic process; regulation of transport across mitochondrial membrane involved in apoptotic programmed cell death
Parent terms: is a apoptotic mitochondrial changes; is a regulation of mitochondrial membrane permeability
Child terms with annotated genes: negative regulation of mitochondrial membrane permeability involved in apoptotic process (5); positive regulation of mitochondrial membrane permeability involved in apoptotic process (11)
